# WP_APOPTOSIS_REGULATION_BY_PARATHYROID_HORMONE_RELATED_PROTEIN

Organism: Homo sapiens
Source: MSigDB 2026.2.Hs, WikiPathways

Apoptosis regulation by parathyroid hormone related protein

Members (25):
BCL2L10, ITGA6, BAK1, GSK3B, BCL2L13, MYC, MCL1, PIK3CG, AKT3, BAX, BCL2L1, GSK3A, AKT1, ITGB4, BOK, BCL2L14, PTHLH, BCL2L2, BCL2L15, ADAMTSL4-AS1, BCL2A1, BID, AKT2, BCL2L12, BCL2

Exact source: WP3872
